19050079-TableS2
Homo sapiens, Harmonizome dataset GeneSigDB Published Gene Signatures

Study: PMID:19050079
Link: http://genesigdb.org/genesigdb/signaturedetail.jsp?signatureId=19050079-TableS2
Set type: PubMedID
Association: gene-PubMedID associations by PubMedID of publication reporting gene signature
Measurement: association by data aggregation

Genes (45):
ARPC4, ATXN7L3B, CCL24, CENPB, CIAPIN1, DLST, FN1, FOXO1, FTH1P5, GAS6, GRK6, HIP1R, IL17RC, IQGAP1, KLF13, MARCHF3, MBD4, MFN2, N4BP2L2, NDRG2, NFYC, NTM, OBSL1, PANK3, PARD6B,
PARVB, PLOD2, POSTN, PRKAB1, PRMT7, PTPN11, PTPRA, RAB28, RAI14, RBMS1, SBF1, SLC2A5, SRPRA, TNFRSF10B, TNFRSF1B, TRIM36, TSFM, U2AF2, USP47, ZNF236
